microRNA set: SHC2
Species: Homo sapiens
Database: miEAA, NPInter mature

microRNAs (4):
- hsa-miR-432-3p
- hsa-miR-423-5p
- hsa-miR-3184-3p
- hsa-miR-186-3p
